Organism: Rattus norvegicus
Source: Alliance of Genome Resources disease annotations
Evidence codes: IEA electronic annotation

Associated genes (1):
- Asxl1 (ASXL transcriptional regulator 1): implicated via orthology, IEA based on ASXL1 (Hsa)

Disease: SM-AHNMD
Identifier: DOID:4797
Synonyms: systemic mastocytosis with associated clonal haematological non-mast cell lineage disease; systemic mastocytosis with associated clonal, hematologic non-mast-cell lineage disease
Parent terms: is a systemic mastocytosis
